# TG(20:1(11Z)/20:1(11Z)/20:4(5Z,8Z,11Z,14Z))[iso3]

Organism: Homo sapiens
Source: Harmonizome dataset HMDB Metabolites of Enzymes
Set type: metabolite
Association: protein-metabolite associations by manual literature curation
Measurement: association by literature curation

Genes (30):
- GPAT3 (glycerol-3-phosphate acyltransferase 3)
- LIPF (lipase F, gastric type)
- LIPC (lipase C, hepatic type)
- MOGAT1 (monoacylglycerol O-acyltransferase 1)
- CPT1A (carnitine palmitoyltransferase 1A)
- LIPA (lipase A, lysosomal acid type)
- PNLIP (pancreatic lipase)
- CPT2 (carnitine palmitoyltransferase 2)
- CEL (carboxyl ester lipase)
- MOGAT3 (monoacylglycerol O-acyltransferase 3)
- PNLIPRP1 (pancreatic lipase related protein 1)
- PNPLA4 (patatin like domain 4, phospholipase and triacylglycerol lipase)
- CPT1B (carnitine palmitoyltransferase 1B)
- DGAT2 (diacylglycerol O-acyltransferase 2)
- PLB1 (phospholipase B1)
- LIPE (lipase E, hormone sensitive type)
- P4HB (prolyl 4-hydroxylase subunit beta)
- DGAT1 (diacylglycerol O-acyltransferase 1)
- PLIN4 (perilipin 4)
- PNLIPRP2 (pancreatic lipase related protein 2 (gene/pseudogene))
- PNLIPRP3 (pancreatic lipase related protein 3)
- LIPG (lipase G, endothelial type)
- PNPLA2 (patatin like domain 2, triacylglycerol lipase)
- MOGAT2 (monoacylglycerol O-acyltransferase 2)
- MGLL (monoglyceride lipase)
- CES1 (carboxylesterase 1)
- PNPLA3 (patatin like domain 3, 1-acylglycerol-3-phosphate O-acyltransferase)
- MTTP (microsomal triglyceride transfer protein)
- APOC2 (apolipoprotein C2)
- LPL (lipoprotein lipase)

Link: http://www.hmdb.ca/metabolites/HMDB05465
